microRNA set: GO0006927 transformed cell apoptotic process
Species: Mus musculus
Database: miEAA, miRWalk GO mature

microRNAs (5):
mmu-miR-125b-5p mmu-miR-298-5p mmu-mir-483 mmu-miR-146a-5p mmu-miR-351-5p
